# Iris coloboma

Organism: Homo sapiens
Source: Human Phenotype Ontology gene annotations

A coloboma of the iris.

Genes with this phenotype in their diseases (182):
- ATP6V1A: developmental and epileptic encephalopathy 93 (OMIM:618012, 1/4)
- TBX22: Abruzzo-Erickson syndrome (ORPHA:921, frequent)
- CBY1: Isolated Joubert syndrome (ORPHA:475, occasional)
- CENPF: Stromme syndrome (OMIM:243605)
- TRIM37: mulibrey nanism (OMIM:253250, 1/42)
- POMGNT2: Walker-Warburg syndrome (ORPHA:899, occasional)
- SRD5A3: Kahrizi syndrome (OMIM:612713, 2/3)
- FOXH1 (forkhead box H1): Microform holoprosencephaly (ORPHA:280200, occasional)
- FGFR2: Crouzon syndrome (ORPHA:207, occasional)
- CRYGC: Cataract-microcornea syndrome (ORPHA:1377, occasional)
- CRYBB2 (crystallin beta B2): Cataract-microcornea syndrome (ORPHA:1377, occasional)
- FKRP: Walker-Warburg syndrome (ORPHA:899, occasional)
- SUFU: Microform holoprosencephaly (ORPHA:280200, occasional); Isolated Joubert syndrome (ORPHA:475, occasional); Gorlin syndrome (ORPHA:377, occasional)
- WHCR: Wolf-Hirschhorn syndrome (OMIM:194190, 30%)
- CHN1: Duane retraction syndrome (ORPHA:233, occasional)
- NDUFB11: linear skin defects with multiple congenital anomalies 1 (OMIM:309801)
- LETM1: Wolf-Hirschhorn syndrome (ORPHA:280, frequent); Wolf-Hirschhorn syndrome (OMIM:194190, 30%)
- POLR1B: Treacher-Collins syndrome (ORPHA:861, frequent)
- COL4A1: Walker-Warburg syndrome (ORPHA:899, occasional)
- CEP41: Joubert syndrome with ocular anomaly (ORPHA:220493, occasional); Isolated Joubert syndrome (ORPHA:475, occasional)
- ARL3: Isolated Joubert syndrome (ORPHA:475, occasional)
- KCTD1: scalp-ear-nipple syndrome (OMIM:181270, 1/17)
- MED12L: Nizon-Isidor syndrome (OMIM:618872, 1/7)
- SALL2: coloboma, ocular, autosomal recessive (OMIM:216820, 2/3)
- WNT3: Tetraamelia-multiple malformations syndrome (ORPHA:3301, frequent)
- VSX2: microphthalmia, isolated, with coloboma 3 (OMIM:610092)
- CEP290: Joubert syndrome with oculorenal defect (ORPHA:2318, frequent)
- SALL1: Townes-Brocks syndrome (ORPHA:857, occasional)
- CRYAA (crystallin alpha A): cataract 9 multiple types (OMIM:604219, occasional); Cataract-microcornea syndrome (ORPHA:1377, occasional)
- POMT1: Walker-Warburg syndrome (ORPHA:899, occasional)
- TMEM67: Joubert syndrome with hepatic defect (ORPHA:1454, frequent); Isolated Joubert syndrome (ORPHA:475, occasional)
- MPDZ: hydrocephalus, nonsyndromic, autosomal recessive 2 (OMIM:615219)
- DISP1: Microform holoprosencephaly (ORPHA:280200, occasional)
- CEP104: Isolated Joubert syndrome (ORPHA:475, occasional)
- GDF3: Klippel-Feil syndrome 3, autosomal dominant (OMIM:613702)
- NR6A1: oculovertebral syndrome (OMIM:621277, 4/11)
- TCTN1: Isolated Joubert syndrome (ORPHA:475, occasional)
- TMEM138: Joubert syndrome with oculorenal defect (ORPHA:2318, frequent)
- B9D2: Isolated Joubert syndrome (ORPHA:475, occasional)
- NSD2: Wolf-Hirschhorn syndrome (ORPHA:280, frequent); Wolf-Hirschhorn syndrome (OMIM:194190, 30%)
- HMX1: oculoauricular syndrome (OMIM:612109, 3/3)
- ELP4: aniridia 2 (OMIM:617141, 3/5)
- CCDC22: 3C syndrome (ORPHA:7, occasional)
- PNPLA6: Laurence-Moon syndrome (ORPHA:2377, occasional)
- NODAL: Microform holoprosencephaly (ORPHA:280200, occasional)
- ATOH7: persistent hyperplastic primary vitreous, autosomal recessive (OMIM:221900, occasional)
- FLI1: Jacobsen syndrome (ORPHA:2308, occasional)
- CHD7: CHARGE syndrome (ORPHA:138, very frequent); CHARGE syndrome (OMIM:214800, 79%)
- PORCN: focal dermal hypoplasia (OMIM:305600); Focal dermal hypoplasia (ORPHA:2092, frequent)
- ANK1: 8p11.2 deletion syndrome (ORPHA:251066, occasional)
- OTX2 (orthodenticle homeobox 2): syndromic microphthalmia type 5 (OMIM:610125, 1/2)
- DAG1: Walker-Warburg syndrome (ORPHA:899, occasional)
- CC2D2A: Joubert syndrome with oculorenal defect (ORPHA:2318, frequent); Joubert syndrome with hepatic defect (ORPHA:1454, frequent)
- COX7B: linear skin defects with multiple congenital anomalies 1 (OMIM:309801)
- CRIPTO: Microform holoprosencephaly (ORPHA:280200, occasional)
- CPLX1: Wolf-Hirschhorn syndrome (ORPHA:280, frequent); Wolf-Hirschhorn syndrome (OMIM:194190, 30%)
- TMEM218: Isolated Joubert syndrome (ORPHA:475, occasional)
- DYRK1A: DYRK1A-related intellectual disability syndrome due to 21q22.13q22.2 microdeletion (ORPHA:268261, very rare)
- BCOR (BCL6 corepressor): Oculofaciocardiodental syndrome (ORPHA:2712, occasional); Microphthalmia, Lenz type (ORPHA:568, frequent); microphthalmia, syndromic 1 (OMIM:309800, 20/20); 1 more
- ROR1: hearing loss, autosomal recessive 108 (OMIM:617654, 1/2)
- GJA8: Cataract-microcornea syndrome (ORPHA:1377, occasional)
- ALG3: ALG3-congenital disorder of glycosylation (OMIM:601110)
- ACTG1 (actin gamma 1): Baraitser-Winter cerebrofrontofacial syndrome (ORPHA:2995, very frequent)
- IGBP1: corpus callosum, agenesis of, with impaired intellectual development, ocular coloboma, and micrognathia (OMIM:300472, 1/2); Corpus callosum agenesis-intellectual disability-coloboma-micrognathia syndrome (ORPHA:52055, frequent)
- TCTN2: Isolated Joubert syndrome (ORPHA:475, occasional)
- PIGG: Wolf-Hirschhorn syndrome (ORPHA:280, frequent)
- HRAS: Linear nevus sebaceus syndrome (ORPHA:2612, very frequent)
- MMP14: Multicentric osteolysis-nodulosis-arthropathy spectrum (ORPHA:371428, occasional)
- SMCHD1: Hyposmia-nasal and ocular hypoplasia-hypogonadotropic hypogonadism syndrome (ORPHA:2250, frequent)
- RAP1B: thrombocytopenia 11 with multiple congenital anomalies and dysmorphic facies (OMIM:620654, 1/5)
- KATNIP: Isolated Joubert syndrome (ORPHA:475, occasional)
- PIBF1: Isolated Joubert syndrome (ORPHA:475, occasional)
- NAA10: Microphthalmia, Lenz type (ORPHA:568, frequent); microphthalmia, syndromic 1 (OMIM:309800, 20/20)
- HCCS: linear skin defects with multiple congenital anomalies 1 (OMIM:309801)
- TCEAL1: neurodevelopmental disorder with gait disturbance, dysmorphic facies, and behavioral abnormalities, X-linked (OMIM:301094, 1/7)
- POMGNT1: Walker-Warburg syndrome (ORPHA:899, occasional)
- IFT74 (intraflagellar transport 74): Isolated Joubert syndrome (ORPHA:475, occasional)
- KIFBP: Goldberg-Shprintzen megacolon syndrome (ORPHA:66629, frequent)
- GAS1: Microform holoprosencephaly (ORPHA:280200, occasional)
- TOGARAM1: Isolated Joubert syndrome (ORPHA:475, occasional)
- RXYLT1: Walker-Warburg syndrome (ORPHA:899, occasional)
- RBSN: congenital myelofibrosis with anemia, neutropenia, developmental delay, and ocular abnormalities (OMIM:620939, 1/3)
- SOX2: Anophthalmia/microphthalmia-esophageal atresia syndrome (ORPHA:77298, occasional)
- CRYBA4: Cataract-microcornea syndrome (ORPHA:1377, occasional)
- CRYBB1: Cataract-microcornea syndrome (ORPHA:1377, occasional)
- TBX4: Tetraamelia-multiple malformations syndrome (ORPHA:3301, frequent)
- VPS35L (VPS35 endosomal protein sorting factor like): 3C syndrome (ORPHA:7, occasional)
- RB1: Monosomy 13q14 syndrome (ORPHA:1587, frequent)
- FGF8 (fibroblast growth factor 8): Microform holoprosencephaly (ORPHA:280200, occasional)
- NOTCH2: acroosteolysis dominant type (OMIM:102500, 1/9); Hajdu-Cheney syndrome (ORPHA:955, occasional)
- LARGE1: Walker-Warburg syndrome (ORPHA:899, occasional)
- GNAQ (G protein subunit alpha q): Sturge-Weber syndrome (ORPHA:3205, occasional)
- GLI2: Microform holoprosencephaly (ORPHA:280200, occasional)
- FGF3: Otodental syndrome (ORPHA:2791, occasional)
- HYLS1: Isolated Joubert syndrome (ORPHA:475, occasional)
- ARMC9: Isolated Joubert syndrome (ORPHA:475, occasional)
- B9D1: Isolated Joubert syndrome (ORPHA:475, occasional)
- FGFRL1: Wolf-Hirschhorn syndrome (OMIM:194190, 30%)
- KMT2D: choanal atresia-athelia-hypothyroidism-delayed puberty-short stature syndrome (OMIM:620186, 1/9)
- POMK: Walker-Warburg syndrome (ORPHA:899, occasional)
- CRPPA: Walker-Warburg syndrome (ORPHA:899, occasional)
- B3GLCT: Peters plus syndrome (OMIM:261540)
- TGIF1: Microform holoprosencephaly (ORPHA:280200, occasional)
- AHI1: Joubert syndrome with ocular anomaly (ORPHA:220493, occasional); Isolated Joubert syndrome (ORPHA:475, occasional)
- DLL1: Microform holoprosencephaly (ORPHA:280200, occasional)
- ACTB: Baraitser-Winter syndrome 1 (OMIM:243310); Baraitser-Winter cerebrofrontofacial syndrome (ORPHA:2995, very frequent)
- ZNF423: Joubert syndrome with oculorenal defect (ORPHA:2318, frequent)
- ZIC2: Microform holoprosencephaly (ORPHA:280200, occasional)
- OFD1: Isolated Joubert syndrome (ORPHA:475, occasional)
- POLR1C: Treacher-Collins syndrome (ORPHA:861, frequent)
- RBP4: progressive retinal dystrophy due to retinol transport defect (OMIM:615147, 2/2); microphthalmia, isolated, with coloboma 10 (OMIM:616428, 8/15)
- TCOF1 (treacle ribosome biogenesis factor 1): Treacher-Collins syndrome (ORPHA:861, frequent)
- TCTN3: Isolated Joubert syndrome (ORPHA:475, occasional)
- NELFA: Wolf-Hirschhorn syndrome (ORPHA:280, frequent)
- NPHP1: Joubert syndrome with renal defect (ORPHA:220497, occasional)
- FLNA: terminal osseous dysplasia-pigmentary defects syndrome (OMIM:300244, 1/7); Terminal osseous dysplasia-pigmentary defects syndrome (ORPHA:88630, occasional)
- ALX3: Frontorhiny (ORPHA:391474, frequent)
- SIX6: colobomatous optic disc-macular atrophy-chorioretinopathy syndrome (OMIM:212550, occasional)
- TMEM237: Joubert syndrome with renal defect (ORPHA:220497, occasional); Joubert syndrome with oculorenal defect (ORPHA:2318, frequent); Isolated Joubert syndrome (ORPHA:475, occasional)
- HMGB3: X-linked colobomatous microphthalmia-microcephaly-intellectual disability-short stature syndrome (OMIM:300915, 4/4)
- SMO: Curry-Jones syndrome (OMIM:601707, 4/10); Curry-Jones syndrome (ORPHA:1553, occasional)
- ESAM: neurodevelopmental disorder with intracranial hemorrhage, seizures, and spasticity (OMIM:620371, 1/1)
- POLR1D: Treacher-Collins syndrome (ORPHA:861, frequent)
- DPYSL5: 3C syndrome (ORPHA:7, occasional)
- ARL13B: Isolated Joubert syndrome (ORPHA:475, occasional)
- KRAS: Linear nevus sebaceus syndrome (ORPHA:2612, very frequent); Encephalocraniocutaneous lipomatosis (ORPHA:2396, frequent)
- WASHC5: 3C syndrome (ORPHA:7, occasional)
- MBTPS2: BRESEK syndrome (ORPHA:85284, frequent)
- PUF60: Intellectual disability-cardiac anomalies-short stature-joint laxity syndrome (ORPHA:508498, occasional)
- POMT2: Walker-Warburg syndrome (ORPHA:899, occasional)
- PRR12: neuroocular syndrome 1 (OMIM:619539, 3/8)
- YAP1: Uveal coloboma-cleft lip and palate-intellectual disability (ORPHA:1473, frequent); coloboma, ocular, with or without hearing impairment, cleft lip/palate, and/or impaired intellectual development (OMIM:120433, 9/11)
- KIAA0753: Isolated Joubert syndrome (ORPHA:475, occasional)
- INPP5E: Joubert syndrome with ocular anomaly (ORPHA:220493, occasional); Joubert syndrome with hepatic defect (ORPHA:1454, frequent); Isolated Joubert syndrome (ORPHA:475, occasional)
- DHCR7: Smith-Lemli-Opitz syndrome (ORPHA:818, occasional)
- MAF (MAF bZIP transcription factor): cataract 21 multiple types (OMIM:610202, 1/10); Cataract-microcornea syndrome (ORPHA:1377, occasional)
- ZEB2: Mowat-Wilson syndrome (OMIM:235730); Mowat-Wilson syndrome due to a ZEB2 point mutation (ORPHA:261552, occasional); Mowat-Wilson syndrome due to monosomy 2q22 (ORPHA:261537, occasional)
- PTCH1: Microform holoprosencephaly (ORPHA:280200, occasional); basal cell nevus syndrome 1 (OMIM:109400); holoprosencephaly 7 (OMIM:610828, 1/4); 1 more
- RSPO2: Tetraamelia-multiple malformations syndrome (ORPHA:3301, frequent)
- CRYGD: Cataract-microcornea syndrome (ORPHA:1377, occasional)
- GZF1: joint laxity, short stature, and myopia (OMIM:617662, 2/5)
- B3GALNT2: Walker-Warburg syndrome (ORPHA:899, occasional)
- NRAS: Linear nevus sebaceus syndrome (ORPHA:2612, very frequent)
- SIX3: Microform holoprosencephaly (ORPHA:280200, occasional); holoprosencephaly 2 (OMIM:157170, 1/4)
- MMP2: Multicentric osteolysis-nodulosis-arthropathy spectrum (ORPHA:371428, occasional)
- POGZ: White-Sutton syndrome (ORPHA:468678, very rare); intellectual disability-microcephaly-strabismus-behavioral abnormalities syndrome (OMIM:616364, 1/2)
- FZD5: microphthalmia/coloboma 11 (OMIM:620731, 16/28)
- VPS13B: Cohen syndrome (ORPHA:193, occasional)
- SPTBN1: developmental delay, impaired speech, and behavioral abnormalities (OMIM:619475, 1/29)
- SALL4: Duane-radial ray syndrome (OMIM:607323); Acro-renal-ocular syndrome (ORPHA:959, occasional); Duane retraction syndrome (ORPHA:233, occasional)
- NOTCH3: Lateral meningocele syndrome (ORPHA:2789, occasional)
- BMP4: Microphthalmia with brain and digit anomalies (ORPHA:139471, frequent)
- TMEM231: Joubert syndrome with oculorenal defect (ORPHA:2318, frequent)
- FKTN (fukutin): Walker-Warburg syndrome (ORPHA:899, occasional)
- RERE (arginine-glutamic acid dipeptide repeats): RERE-related neurodevelopmental syndrome (ORPHA:494344, occasional)
- CSPP1: Isolated Joubert syndrome (ORPHA:475, occasional)
- PDE6D: Isolated Joubert syndrome (ORPHA:475, occasional)
- CTBP1: Wolf-Hirschhorn syndrome (ORPHA:280, frequent); Wolf-Hirschhorn syndrome (OMIM:194190, 30%)
- CDON: Microform holoprosencephaly (ORPHA:280200, occasional)
- DACT1: Townes-Brocks syndrome (ORPHA:857, occasional)
- MKS1: Joubert syndrome with ocular anomaly (ORPHA:220493, occasional); Isolated Joubert syndrome (ORPHA:475, occasional); Meckel syndrome, type 1 (OMIM:249000)
- SIN3A: chromosome 15q24 deletion syndrome (OMIM:613406, 1/28)
- CEP120: Joubert syndrome with ocular anomaly (ORPHA:220493, occasional); Isolated Joubert syndrome (ORPHA:475, occasional)
- RPGRIP1L (RPGRIP1 like): Joubert syndrome with renal defect (ORPHA:220497, occasional); Joubert syndrome with hepatic defect (ORPHA:1454, frequent)
- MIR204 (microRNA 204): familial progressive retinal dystrophy-iris coloboma-congenital cataract syndrome (OMIM:616722, 6/9)
- TFAP2A: branchiooculofacial syndrome (OMIM:113620, 3/6); Branchio-oculo-facial syndrome (ORPHA:1297, frequent)
- C12orf57: temtamy syndrome (OMIM:218340, 1/5)
- SHH: Microform holoprosencephaly (ORPHA:280200, occasional); microphthalmia, isolated, with coloboma 5 (OMIM:611638, very frequent)
- ADNP: Helsmoortel-Van der Aa syndrome (ORPHA:404448, very rare)
- MAFB: Duane retraction syndrome (ORPHA:233, occasional)
- ALG2: ALG2-CDG (ORPHA:79326, frequent); congenital disorder of glycosylation, type Ii (OMIM:607906, 1/1)
- ABCB6: microphthalmia, isolated, with coloboma 7 (OMIM:614497, 8/8)
- TMEM216: Joubert syndrome with oculorenal defect (ORPHA:2318, frequent)
- TENM3: microphthalmia, isolated, with coloboma 9 (OMIM:615145, 2/2)
- FGFR1: hypogonadotropic hypogonadism 2 with or without anosmia (OMIM:147950, occasional); Microform holoprosencephaly (ORPHA:280200, occasional); Encephalocraniocutaneous lipomatosis (ORPHA:2396, frequent)
- B4GAT1: Walker-Warburg syndrome (ORPHA:899, occasional)
- KIAA0586: Isolated Joubert syndrome (ORPHA:475, occasional)
- PTCH2: Gorlin syndrome (ORPHA:377, occasional)
- CPLANE1: Isolated Joubert syndrome (ORPHA:475, occasional)
- SEMA3E: CHARGE syndrome (ORPHA:138, very frequent)
- UGGT1: Congenital disorder of glycosylation, type IICC (OMIM:621381, 1/1)
- LRP2: Donnai-Barrow syndrome (ORPHA:2143, occasional); Donnai-Barrow syndrome (OMIM:222448, 3/6)

Genes in whose patients this phenotype was looked for and not seen (1):
- PXDN (peroxidasin): anterior segment dysgenesis 7 (OMIM:269400, 0/7)

Identifier: HP:0000612
Synonyms: Cat eye; Coloboma of iris; Coloboma of the iris; Keyhole iris
Parent terms: is a Abnormality iris morphology; is a Coloboma
